# nuclear polyadenylation-dependent CUT catabolic process

Organism: Xenopus tropicalis
Source: Gene Ontology annotations
Aspect: biological process
Evidence codes: IBA biological aspect of ancestor

The chemical reactions and pathways occurring in the nucleus and resulting in the breakdown of a cryptic unstable transcript (CUT), initiated by the enzymatic addition of a sequence of adenylyl residues (polyadenylation) at the 3' end the target CUT.

Genes annotated directly (2):
- exosc10 (exosome component 10): involved in, IBA
- zcchc7 (zinc finger, CCHC domain containing 7): involved in, IBA

Identifier: GO:0071039
Parent terms: is a nuclear RNA surveillance; is a CUT catabolic process
